Organism: Rattus norvegicus
Source: Gene Ontology annotations
Aspect: molecular function
Evidence codes: IBA biological aspect of ancestor; IEA electronic annotation; IMP mutant phenotype; ISO sequence orthology; ISS sequence or structural similarity

Genes annotated directly (11):
- LOC134479283: enables, IEA
- Pja2 (praja ring finger ubiquitin ligase 2): enables, ISS; IEA; ISO
- Pkia: enables, IEA; IBA; ISO
- Pkib: enables, IEA; IBA; ISO
- Pkig: enables, IMP PMID:15557275; IEA; IBA; ISO
- Prkag2 (protein kinase AMP-activated non-catalytic subunit gamma 2): enables, IEA; ISO
- Prkar1a: enables, IBA; ISO
- Prkar1b: enables, IBA; IEA; ISO
- Prkar2a: enables, IBA; ISO
- Prkar2b: enables, IBA; IEA; ISO
- Rab13 (RAB13, member RAS oncogene family): enables, ISO

GO term: cAMP-dependent protein kinase inhibitor activity
Binds to and stops, prevents or reduces the activity of a cAMP-dependent protein kinase.
Identifier: GO:0004862
Parent terms: is a cAMP-dependent protein kinase regulator activity; is a protein serine/threonine kinase inhibitor activity
